Organism: Xenopus laevis
Source: Gene Ontology annotations
Aspect: biological process
Evidence codes: IEA electronic annotation

Genes annotated directly (1):
- rrn3.L: acts upstream of or within, IEA

Further genes annotated to more specific terms (1):
taf1b.L

GO term: transcription initiation at RNA polymerase I promoter
A transcription initiation process that takes place at a RNA polymerase I gene promoter. Ribosomal RNAs (rRNA) genes are transcribed by RNA polymerase I.
Identifier: GO:0006361
Synonyms: transcription initiation from Pol I promoter; transcription initiation from RNA polymerase I promoter
Parent terms: is a DNA-templated transcription initiation; part of transcription by RNA polymerase I
Child terms with annotated genes: RNA polymerase I preinitiation complex assembly (1)
